GO0048280 vesicle fusion with golgi apparatus
Mus musculus, miEAA, miRWalk GO mature

microRNAs (1):
- mmu-miR-223-3p
